Organism: Homo sapiens
Source: miEAA, NPInter mature

microRNAs (1):
hsa-miR-106a-3p

microRNA set: AC079767.2
